microRNA set: neuron death (GO:0070997)
Species: Homo sapiens
Database: miEAA, GO Annotations indirect mature

microRNAs (28):
- hsa-let-7b-5p
- hsa-miR-1-3p
- hsa-miR-124-3p
- hsa-miR-127-3p
- hsa-miR-1275
- hsa-miR-128-1-5p
- hsa-miR-128-2-5p
- hsa-miR-155-5p
- hsa-miR-205-5p
- hsa-miR-328-5p
- hsa-miR-335-5p
- hsa-miR-383-3p
- hsa-miR-4260
- hsa-miR-450a-2-3p
- hsa-miR-4665-5p
- hsa-miR-4767
- hsa-miR-484
- hsa-miR-5572
- hsa-miR-582-3p
- hsa-miR-582-5p
- hsa-miR-615-3p
- hsa-miR-6751-5p
- hsa-miR-6795-5p
- hsa-miR-6803-5p
- hsa-miR-6877-5p
- hsa-miR-6885-5p
- hsa-miR-6887-5p
- hsa-miR-7109-5p
